positive regulation of muscle atrophy
Xenopus laevis, Gene Ontology annotations

Any process that activates or increases the frequency, rate or extent of muscle atrophy.

Identifier: GO:0014737
Parent terms: is a regulation of muscle atrophy; is a positive regulation of muscle adaptation
Regulates: positively regulates muscle atrophy
Aspect: biological process
Evidence codes: ISS sequence or structural similarity

Genes annotated directly (1):
- foxo3.L (forkhead box O3 L homeolog): acts upstream of or within, ISS
